# cell division (M37.3)

Organism: Homo sapiens
Source: Blood transcription modules (Li and others, 2014)

Genes (10):
BLM, CCNE1, CKAP2, NCAPD2, NCAPD3, NUP37, RBBP8, RUVBL1, SAC3D1, VRK1
